Disease: neurodevelopmental disorder with cerebellar atrophy and motor dysfunction
Species: Xenopus laevis
Database: Alliance of Genome Resources disease annotations
Description: An autosomal recessive intellectual developmental disorder characterized by cerebellar atrophy and global developmental delay with cognitive impairment, speech delay, and prominent motor abnormalities including axial hypotonia, gait ataxia, and appendicular spasticity that has material basis in homozygous or compound heterozygous mutation in the GEMIN5 gene on chromosome 5q33.2.
Identifier: DOID:0070443
Synonyms: GEMIN5-RELATED NEURODEVELOPMENTAL DISORDER; NEDCAM
Parent terms: is a autosomal recessive intellectual developmental disorder; is a primary cerebellar degeneration
Evidence codes: IEA electronic annotation

Associated genes (1):
- gemin5.L (gem nuclear organelle associated protein 5 L homeolog): implicated via orthology, IEA based on GEMIN5 (Hsa)
